GO term: glutamate 5-kinase activity
Species: Danio rerio
Database: Gene Ontology annotations
Description: Catalysis of the reaction: L-glutamate + ATP = L-glutamyl 5-phosphate + ADP + H+.
Identifier: GO:0004349
Parent terms: is a phosphotransferase activity, carboxyl group as acceptor; is a amino acid kinase activity
Aspect: molecular function
Evidence codes: IEA electronic annotation

Genes annotated directly (1):
- aldh18a1 (aldehyde dehydrogenase 18 family, member A1): enables, IEA
